cellular response to oxidative stress
Rattus norvegicus, Gene Ontology annotations

Any process that results in a change in state or activity of a cell (in terms of movement, secretion, enzyme production, gene expression, etc.) as a result of oxidative stress, a state often resulting from exposure to high levels of reactive oxygen species, e.g. superoxide anions, hydrogen peroxide (H2O2), and hydroxyl radicals.

Identifier: GO:0034599
Parent terms: is a response to oxidative stress; is a cellular response to chemical stress
Child terms with annotated genes: cellular response to reactive oxygen species (189); regulation of translation in response to oxidative stress (1); cellular response to hydroperoxide (16); oxidative stress-induced premature senescence (4)
Aspect: biological process
Evidence codes: IBA biological aspect of ancestor; IDA direct assay; IEA electronic annotation; IEP expression pattern; IMP mutant phenotype; ISO sequence orthology; ISS sequence or structural similarity

Genes annotated directly (31):
- Abl1 (ABL proto-oncogene 1, non-receptor tyrosine kinase): involved in, IEP PMID:20883783; IEA; ISO
- Atf4 (activating transcription factor 4): involved in, IMP PMID:23392669; ISS; IEA; ISO
- Bard1 (BRCA1 associated RING domain 1): involved in, IEP PMID:30680008
- Bmp4 (bone morphogenetic protein 4): involved in, IDA PMID:22710965
- Cst3 (cystatin C): involved in, IEP PMID:10930551; IMP PMID:16140167
- Endog (endonuclease G): involved in, IEP PMID:16407272
- Fancc (FA complementation group C): acts upstream of or within, ISO | involved in, IBA
- Foxo3 (forkhead box O3): acts upstream of or within, ISO | involved in, IEA; ISO
- Ggt1 (gamma-glutamyltransferase 1): involved in, IEP PMID:18075840
- Gjb2 (gap junction protein, beta 2): involved in, IEP PMID:8631141
- Gpx1 (glutathione peroxidase 1): involved in, IBA; IEA; ISO
- Gpx5 (glutathione peroxidase 5): acts upstream of or within, ISO | involved in, ISS; IBA
- Hdac1 (histone deacetylase 1): involved in, IDA PMID:17600529
- Kat2b (lysine acetyltransferase 2B): involved in, IEP PMID:18945670
- Mgat3 (beta-1,4-mannosyl-glycoprotein 4-beta-N-acetylglucosaminyltransferase): acts upstream of or within, ISS; ISO
- Mgmt (O-6-methylguanine-DNA methyltransferase): involved in, IEP PMID:11133343
- Nefh (neurofilament heavy chain): involved in, IEP PMID:17401155
- Nefm (neurofilament medium chain): involved in, IEP PMID:17401155
- Nfe2l2 (NFE2 like bZIP transcription factor 2): acts upstream of or within, ISO | involved in, ISS; IBA; IEA; ISO
- Ngfr (nerve growth factor receptor): involved in, IMP PMID:19457114
- Nme2 (NME/NM23 nucleoside diphosphate kinase 2): involved in, IEP PMID:18442093
- Penk (proenkephalin): involved in, IEP PMID:11595755
- Ppargc1a (PPARG coactivator 1 alpha): acts upstream of or within, ISO | involved in, ISS
- Prdx5 (peroxiredoxin 5): involved in, IEA; IBA
- Prkcd (protein kinase C, delta): involved in, IDA PMID:21696630
- Prkn (parkin RBR E3 ubiquitin protein ligase): involved in, IMP PMID:23392669
- Rad52 (RAD52 DNA repair protein): acts upstream of or within, ISO | involved in, IEA
- Snca (synuclein alpha): acts upstream of or within, ISO | involved in, IEA; ISO
- Sod1 (superoxide dismutase 1): involved in, IEP PMID:22758933
- Stau1 (staufen double-stranded RNA binding protein 1): involved in, IEP PMID:15525674
- Stau2 (staufen double-stranded RNA binding protein 2): involved in, IEP PMID:15525674

Genes annotated directly: involved in, ISO (33):
- Chchd2 (coiled-coil-helix-coiled-coil-helix domain containing 2)
- Prdx3 (peroxiredoxin 3)
- Atf2 (activating transcription factor 2)
- Rbx1 (ring-box 1)
- Mir135a2 (microRNA 135a-2)
- Ermp1 (endoplasmic reticulum metallopeptidase 1)
- Nqo1 (NAD(P)H quinone dehydrogenase 1)
- Cd36l1 (CD36 molecule like 1)
- Stx4 (syntaxin 4)
- Prdx2 (peroxiredoxin 2)
- Stk24 (serine/threonine kinase 24)
- Stx2 (syntaxin 2)
- Chchd2l3 (coiled-coil-helix-coiled-coil-helix domain containing protein 2-like 3)
- Arnt (aryl hydrocarbon receptor nuclear translocator)
- LOC134486712 (platelet glycoprotein 4-like)
- Etv5 (ETS variant transcription factor 5)
- Mapk8 (mitogen-activated protein kinase 8)
- Ednra (endothelin receptor type A)
- Tmem161a (transmembrane protein 161A)
- Chchd2l2 (coiled-coil-helix-coiled-coil-helix domain containing protein 2-like 2)
- Stk26 (serine/threonine kinase 26)
- Aif1 (allograft inflammatory factor 1)
- Pycr1 (pyrroline-5-carboxylate reductase 1)
- Prkaa2 (protein kinase AMP-activated catalytic subunit alpha 2)
- Abl2 (ABL proto-oncogene 2, non-receptor tyrosine kinase)
- Stk25 (serine/threonine kinase 25)
- Vrk2 (VRK serine/threonine kinase 2)
- Hif1a (hypoxia inducible factor 1 subunit alpha)
- Xbp1 (X-box binding protein 1)
- Selenos (selenoprotein S)
- Cd36 (CD36 molecule)
- LOC120095693 (small ubiquitin-related modifier 2-like)
- Slc11a2 (solute carrier family 11 member 2)

Genes annotated directly: acts upstream of or within, ISO (16):
- Aldh3b1 (aldehyde dehydrogenase 3 family, member B1)
- Arl6ip5 (ARF like GTPase 6 interacting protein 5)
- Atp2a2 (ATPase sarcoplasmic/endoplasmic reticulum Ca2+ transporting 2)
- Chchd4 (coiled-coil-helix-coiled-coil-helix domain containing 4)
- Coq7 (coenzyme Q7, hydroxylase)
- Fancd2 (FA complementation group D2)
- Naglu (N-acetyl-alpha-glucosaminidase)
- Nr4a2 (nuclear receptor subfamily 4, group A, member 2)
- Parp1 (poly (ADP-ribose) polymerase 1)
- Prkra (protein activator of interferon induced protein kinase EIF2AK2)
- Rbm11 (RNA binding motif protein 11)
- Selenon (selenoprotein N)
- Slc1a1 (solute carrier family 1 member 1)
- Slc7a11 (solute carrier family 7 member 11)
- Tbc1d24 (TBC1 domain family, member 24)
- Trex1 (three prime repair exonuclease 1)

Genes annotated directly: involved in, ISS; ISO (10):
Fbxo31, Keap1, Park7, Ppia, Ppial4d, Prr5l, Pycr2, Pyroxd1, Sirt2, Vkorc1l1

Genes annotated directly: involved in, IEA; ISO (18):
- G6pd (glucose-6-phosphate dehydrogenase)
- Cul1 (cullin 1)
- Atp13a2 (ATPase cation transporting 13A2)
- Htra2 (HtrA serine peptidase 2)
- Pnpt1 (polyribonucleotide nucleotidyltransferase 1)
- Cul3 (cullin 3)
- Slc25a24 (solute carrier family 25 member 24)
- Lonp1 (lon peptidase 1, mitochondrial)
- Eif2s1 (eukaryotic translation initiation factor 2 subunit alpha)
- Slc4a11 (solute carrier family 4 member 11)
- Sesn2 (sestrin 2)
- Lrrk2 (leucine-rich repeat kinase 2)
- Setx (senataxin)
- Prkaa1 (protein kinase AMP-activated catalytic subunit alpha 1)
- Pink1 (PTEN induced kinase 1)
- Mt3 (metallothionein 3)
- Dhrs2 (dehydrogenase/reductase 2)
- Zc3h12a (zinc finger CCCH type containing 12A)

Genes annotated directly: involved in, IBA (7):
Gpx4, Msra, Gpx3, Gpx8, Gpx2, Gsr, Gpx6

Genes annotated directly: involved in, ISS; IEA; ISO (4):
Foxo1, Prkd1, Sod2, Brf2

Shown not to apply (1):
- Zfand1 (zinc finger AN1-type containing 1): involved in, ISO

Further genes annotated to more specific terms (180):
Fos, Ripk1, Plekha1, Serpine1, Cygb, Nos3, Hdac6, Aqp1, Becn1, Arg1, Gsk3b, Wnt16, Mb, Sirt1, Rhob, Xiap, Prdx1, Oser1, Mff, Tmigd1, Fer, Cdk1, Ets1, Mirlet7b, F3,
Net1, Hspb1, Cpe, Nkx2-5, Il18rap, Pdgfrb, Txn1, Il18bp, Casp12, Apex1, Myh7, Rnf146, Mapk13, Sphk1, Kdm6b, Hdac2, Arpc2, Fyn, Klf6, Ankzf1, Glrx2, Cdkn2a, Fas, Zfp277, Mmp2,
Capn1, Kat5, Src, Cfh, Prdx1l1, Axl, Mir107, Sirpa, Map3k5, Mdm2, Cbx8, Cblb, Anxa1, Trpc6, Mapk9, Ddias, Sirt6, H19, Bax, Tet1, Nol3, Mgst1, Agap3, Ccl5, Pdgfra,
Mir210, Gpr37, Hsp90aa1, Atm, Bmal1, Fabp1, Mif, Stat6, Cfl1, Txndc2, Tp53, Ercc6l2, Tnfaip3, Optn, Map1lc3a, Hsf1, Mir103a2, Gata5, Tp53inp1, Mir126a, Ambp, Mir21, Apoa4, Mir34a, Ptpn11,
Ccs, Pex5, Ppp5c, Il6, Ezh2, Rps3, Mmp3, Sod3, Cat, Gpr37l1, Atg7, Mir103a1, Daxx, Aifm1, Pcgf2, Ppef2, Romo1, Adprs, Mir145, Pex2, Hspa8, Edn1, Sin3a, Rela, Ager,
Mpo, Ptprk, Mapk7, Ern1, Ogg1, Traf6, Ppif, Ep300, Myb, Pdcd10, Slc8a1, Trpa1, Pla2r1, Zfp580, Pxn, Rps3l1, Ripk3, Pex10, Klf2, Psap, Pdk2, Fxn, Tpm1, Trpm2, Top2b,
Smpd3, Bcl2, Nppa, Rbfox2, Oxr1, Pex14, Crygd, Cyp1b1, Dicer1, Pjvk, Dapk1, Pml, Ect2, Bnip3, Pex12, Shc1, Nme8, Lcn2, Map2k4, Btk, Pex13, Ucp1, Pdgfd, Pcna, Atp7a,
Ngb, Klf4, Tmem132a, Hsd3b1, Il18
